GO term: pigment biosynthetic process
Species: Rattus norvegicus
Database: Gene Ontology annotations
Description: The chemical reactions and pathways resulting in the formation of a pigment, any general or particular coloring matter in living organisms, e.g. melanin.
Identifier: GO:0046148
Synonyms: pigment anabolism; pigment biosynthesis; pigment formation; pigment synthesis
Parent terms: is a pigment metabolic process
Child terms with annotated genes: heme biosynthetic process (21); carotenoid biosynthetic process (1); melanin biosynthetic process (11)
Aspect: biological process
Evidence codes: ISO sequence orthology

Genes annotated directly (1):
- Sox2 (SRY-box transcription factor 2): acts upstream of or within, ISO

Further genes annotated to more specific terms (33):
Abcb10, Abcg2, Alad, Alas1, Alas2, Asip, Atp5if1, Cited1, Cox10, Cox15, Cpox, Dct, Fech, Flvcr1, Fxn, Hmbs, Hnf1a, Mc1r, Myo5a, Oca2, Pgrmc1, Pmel, Ppox, Rpe65, Slc11a2,
Slc45a2, Tmem14c, Tmem14cl1, Trpc1, Tyr, Tyrp1, Urod, Uros
